Disease: autosomal dominant disease
Species: Homo sapiens
Database: GenCC gene-disease validity submissions
Identifier: MONDO:0000426

Genes (1):
- KCNJ11 (potassium inwardly rectifying channel subfamily J member 11): definitive (autosomal dominant, Natera)
